microRNA set: Hippo signaling pathway - multiple species
Species: Mus musculus
Database: miEAA, KEGG mature

microRNAs (101):
- mmu-let-7a-5p
- mmu-let-7b-5p
- mmu-let-7c-5p
- mmu-let-7d-5p
- mmu-let-7e-5p
- mmu-let-7f-5p
- mmu-let-7g-5p
- mmu-let-7i-5p
- mmu-miR-10a-5p
- mmu-miR-10b-5p
- mmu-miR-1187
- mmu-miR-1190
- mmu-miR-1192
- mmu-miR-1195
- mmu-miR-1199-5p
- mmu-miR-124-3p
- mmu-miR-125b-5p
- mmu-miR-128-3p
- mmu-miR-129-5p
- mmu-miR-138-5p
- mmu-miR-139-5p
- mmu-miR-141-3p
- mmu-miR-149-5p
- mmu-miR-17-5p
- mmu-miR-181a-5p
- mmu-miR-185-5p
- mmu-miR-1894-5p
- mmu-miR-1927
- mmu-miR-1943-5p
- mmu-miR-1948-3p
- mmu-miR-1961
- mmu-miR-1971
- mmu-miR-1981-5p
- mmu-miR-1b-5p
- mmu-miR-202-3p
- mmu-miR-208a-5p
- mmu-miR-214-3p
- mmu-miR-223-3p
- mmu-miR-26a-5p
- mmu-miR-27a-3p
- mmu-miR-27b-3p
- mmu-miR-297a-5p
- mmu-miR-298-5p
- mmu-miR-302a-3p
- mmu-miR-3065-5p
- mmu-miR-3071-5p
- mmu-miR-3072-3p
- mmu-miR-3073a-5p
- mmu-miR-3082-5p
- mmu-miR-3089-5p
- mmu-miR-3095-5p
- mmu-miR-3103-3p
- mmu-miR-324-3p
- mmu-miR-329-3p
- mmu-miR-331-3p
- mmu-miR-339-5p
- mmu-miR-344d-3p
- mmu-miR-344e-3p
- mmu-miR-344f-5p
- mmu-miR-3471
- mmu-miR-3473a
- mmu-miR-3473c
- mmu-miR-34b-5p
- mmu-miR-362-3p
- mmu-miR-362-5p
- mmu-miR-369-3p
- mmu-miR-374b-5p
- mmu-miR-374c-5p
- mmu-miR-375-3p
- mmu-miR-410-3p
- mmu-miR-425-5p
- mmu-miR-452-3p
- mmu-miR-466a-5p
- mmu-miR-466d-5p
- mmu-miR-466e-5p
- mmu-miR-466f-3p
- mmu-miR-466i-3p
- mmu-miR-466i-5p
- mmu-miR-466k
- mmu-miR-466l-5p
- mmu-miR-466n-3p
- mmu-miR-466p-5p
- mmu-miR-495-3p
- mmu-miR-5135
- mmu-miR-541-5p
- mmu-miR-546
- mmu-miR-590-3p
- mmu-miR-665-3p
- mmu-miR-669h-3p
- mmu-miR-669k-3p
- mmu-miR-706
- mmu-miR-709
- mmu-miR-741-3p
- mmu-miR-759
- mmu-miR-761
- mmu-miR-804
- mmu-miR-876-5p
- mmu-miR-882
- mmu-miR-883a-5p
- mmu-miR-9-5p
- mmu-miR-98-5p
